Organism: Homo sapiens
Source: Harmonizome dataset GWASdb SNP-Phenotype Associations
Set type: phenotype
Association: gene-phenotype associations by manual GWAS curation
Measurement: genetic association by data aggregation from genome-wide association and other genetic association studies

Genes (265):
TRIM26 ITIH3 MIR137HG CNNM2 ANK3 SYNE1 CACNA1C POLR1H MOBP GPC6 NT5C2 AS3MT TENM4 CSMD1 CACNB2 AK8 ITGA11 ITGAE ASTN2 MUCL3 TCF4 CFAP221 CSMD2 RERE PALS2
BRD2 PRKG1 MIR99AHG EMP2 ATP2C2 PIWIL4 CEP112 CPLX2 GRM5 MAN2A2 FERMT3 NUCB1 FLNC BMPR1B KIF6 PPP2R2B PALB2 MAP1B TLL2 KIF21B ANKS1B DNM1 ADAMTS2 PTCD3 SLCO3A1
GPR139 NCKAP5 ZNF423 CHMP7 TRPT1 MMP24 STIP1 IL16 LRRC7 NAV2 UNC5B PAWR UGT1A10 CFAP43 DNMT3B MAPRE1 SEMA3A NHEG1 PTPN14 GRIK1 KIRREL3 PARD3B SNORC KMT2A NT5DC3
CREB5 MRM2 MAD1L1 ZMIZ1 ARSB EFCAB8 GLT8D1 SUPT3H MARK2 ST6GAL1 KCNIP4 FGF14 TCERG1L ATP8B1 NTRK3 FOXP1 TRIO GRIN2A BCL11A PKD1L2 SULF2 PKD1L3 MYRFL CDH13 PRPF3
NEURL1 CLEC17A RASGRF2 MYT1L ZNF544 ZNF804A CRYGC ELOVL6 LOC100652824 NOS1 FHIT HDAC4 NMRAL2P REEP5 MAGI2 ATXN2 SH2B3 CELF2 RGL1 NAPRT RBFOX1 PPM1H TNFSF14 ITPR2 HK1
SH3BP5 NXPH1 SRGAP1 NYAP2 PHF2P1 AGBL1 PLXNA2 PLCL1 DOCK10 FURIN PRKAG2 ZNF75A ATXN1 DOCK9 PTPRJ DHCR7 ERICH3 PTPRG YAE1 IL20RA TLL1 WIPI1 GRID2 LOC100132891 NADSYN1
DCLK1 ELOC AAA1 PRUNE2 SPOCK3 PEX5L GALNT13 SLIT1 CAMK1D GPX6 ATP11A XPO1 MYBPC1 NRXN1 TRIOBP MAP2K3 XKR3 MED27 ALDH1L1-AS2 KANK2 HKDC1 ACSL1 LOC63930 ITGA1 ADCYAP1R1
ZNF385B GRM7 NPAS3 PUM2 HDGFL3 THSD7B STX8 CNTNAP5 NSD1 ADAMTSL1 DNAJC6 CALCR KCNIP1 RORA CCSER1 LHFPL6 LENG8 RYR3 NTM TAF2 RUFY4 CNTN5 FLRT2 CDCP1 XKR4
SAMD3 KCTD1 SLC6A1 IQGAP2 ACADM UVRAG TNR RASSF2 PIP4K2B MYO5B TMEM132B NUAK1 STC2 HNF1B SLC38A1 NUMB SIRPB1 GPC5 SLC24A3 DSCC1 ADCK1 LRP1B TP53BP1 GNB1L ADCY10
NXN PIK3R1 AKAP6 KRT71 CRTAC1 ADAMTS1 IRAK2 ZNF516 COX7B2 NCAM2 CADPS2 CPLX4 ZNF385D SLC67A2 CHRNA7 DDX27 CPA1 MAP1A ZFAT E2F3 KSR2 CPA5 MAST3 EMP3 SEL1L3
MAP3K5 ADAMTS16 CHST4 ST8SIA1 CLECL1 URB2 CASC15 POU6F2 SLC35H1 LOC100506023 SARDH GRIK4 PPP1R1C GFI1B DENND3

Gene set: hyperactivity
Link: http://jjwanglab.org/gwasdb/gwasdb2/gwasdb2/go_trait/HP:0000752
